NONHSAG053890
Homo sapiens, miEAA, NPInter mature

microRNAs (14):
hsa-miR-495-3p, hsa-miR-106a-3p, hsa-miR-519d-3p, hsa-miR-106b-3p, hsa-miR-155-3p, hsa-miR-369-3p, hsa-miR-526b-3p, hsa-miR-1197, hsa-miR-5688, hsa-miR-487a-3p, hsa-miR-93-3p, hsa-miR-346, hsa-miR-154-3p, hsa-miR-20b-3p
